Organism: Homo sapiens
Source: miEAA, GO Annotations indirect mature

microRNAs (116):
hsa-miR-4309, hsa-miR-627-3p, hsa-miR-7154-5p, hsa-miR-4651, hsa-miR-550a-3-5p, hsa-miR-6766-5p, hsa-miR-541-3p, hsa-miR-3151-5p, hsa-miR-5701, hsa-miR-185-3p, hsa-miR-1229-3p, hsa-miR-6514-5p, hsa-miR-1343-5p, hsa-miR-6132, hsa-miR-335-3p, hsa-miR-6499-3p, hsa-miR-4438, hsa-miR-4694-3p, hsa-miR-19a-3p, hsa-miR-6507-5p, hsa-miR-1247-3p, hsa-miR-155-5p, hsa-miR-320a-3p, hsa-miR-1324, hsa-miR-8089,
hsa-miR-587, hsa-miR-4700-5p, hsa-miR-452-3p, hsa-miR-6782-5p, hsa-miR-924, hsa-miR-1304-3p, hsa-miR-3198, hsa-miR-6789-5p, hsa-miR-107, hsa-miR-5094, hsa-miR-3671, hsa-miR-522-3p, hsa-miR-431-5p, hsa-miR-7845-5p, hsa-miR-6807-5p, hsa-miR-4468, hsa-miR-6884-3p, hsa-miR-6836-5p, hsa-miR-4772-3p, hsa-miR-27a-5p, hsa-miR-6825-5p, hsa-miR-4492, hsa-miR-17-5p, hsa-miR-5700, hsa-miR-6893-5p,
hsa-miR-608, hsa-miR-1206, hsa-miR-6805-3p, hsa-miR-1289, hsa-miR-3529-3p, hsa-miR-4695-3p, hsa-miR-6769b-5p, hsa-miR-4283, hsa-miR-3613-3p, hsa-miR-6853-3p, hsa-miR-5691, hsa-miR-92a-2-5p, hsa-miR-4704-3p, hsa-miR-6756-5p, hsa-miR-550a-5p, hsa-miR-6504-3p, hsa-miR-5787, hsa-miR-4763-3p, hsa-miR-6787-3p, hsa-miR-124-3p, hsa-miR-3126-5p, hsa-miR-5001-5p, hsa-miR-4294, hsa-miR-6824-5p, hsa-miR-6736-3p,
hsa-miR-4429, hsa-miR-6769a-5p, hsa-miR-4498, hsa-miR-4667-5p, hsa-miR-4505, hsa-miR-3175, hsa-miR-9-3p, hsa-miR-125b-5p, hsa-miR-4761-3p, hsa-miR-6808-5p, hsa-miR-6875-5p, hsa-miR-940, hsa-miR-4489, hsa-miR-224-3p, hsa-miR-7151-3p, hsa-miR-4456, hsa-miR-3714, hsa-miR-3658, hsa-miR-92b-3p, hsa-miR-4253, hsa-miR-762, hsa-miR-1271-3p, hsa-miR-6759-3p, hsa-miR-1298-5p, hsa-miR-6763-5p,
hsa-miR-939-5p, hsa-miR-320c, hsa-miR-6862-5p, hsa-miR-6890-3p, hsa-miR-433-3p, hsa-miR-4731-5p, hsa-miR-1207-5p, hsa-miR-605-3p, hsa-miR-4278, hsa-miR-3150a-3p, hsa-miR-320d, hsa-miR-6873-5p, hsa-miR-654-5p, hsa-miR-3166, hsa-miR-3194-3p, hsa-miR-320b

microRNA set: leukocyte chemotaxis involved in inflammatory response (GO:0002232)
